hereditary spastic paraplegia 26
Homo sapiens, Alliance of Genome Resources disease annotations

A hereditary spastic paraplegia that has material basis in mutation in the B4GALNT1 gene on chromosome 12q13.

Identifier: DOID:0110777
Synonyms: autosomal recessive spastic paraplegia 26; autosomal recessive spastic paraplegia type 26; B4GALNT1-RELATED CONDITION; GM2 synthase deficiency; SPG26
Parent terms: is a autosomal recessive disease; is a hereditary spastic paraplegia
Evidence codes: IAGP association of genotype and phenotype

Associated genes (1):
- B4GALNT1 (beta-1,4-N-acetyl-galactosaminyltransferase 1): implicated, IAGP
